# positive regulation of monoatomic ion transport

Organism: Mus musculus
Source: Gene Ontology annotations
Aspect: biological process
Evidence codes: IEA electronic annotation; IGI genetic interaction; IMP mutant phenotype; ISO sequence orthology

Any process that activates or increases the frequency, rate or extent of the directed movement of charged atoms or small charged molecules into, out of or within a cell, or between cells, by means of some agent such as a transporter or pore.

Genes annotated directly (7):
- Chrm1 (cholinergic receptor, muscarinic 1, CNS): acts upstream of or within, ISO PMID:14657398
- Il13 (interleukin 13): involved in, ISO
- Lep (leptin): involved in, ISO; IEA
- P2rx1 (purinergic receptor P2X, ligand-gated ion channel, 1): acts upstream of or within, IGI with P2ry1 (positively regulates monoatomic ion transport) PMID:15914557; IGI with P2ry12 (positively regulates monoatomic ion transport) PMID:15914557; IMP (positively regulates monoatomic ion transport) PMID:15914557
- P2ry1 (purinergic receptor P2Y, G-protein coupled 1): acts upstream of or within, IGI with P2rx1 (positively regulates monoatomic ion transport) PMID:15914557; IGI with P2ry12 (positively regulates monoatomic ion transport) PMID:15914557; IMP (positively regulates monoatomic ion transport) PMID:15914557
- P2ry12 (purinergic receptor P2Y, G-protein coupled 12): acts upstream of or within, IGI with P2ry1 (positively regulates monoatomic ion transport) PMID:15914557; IGI with P2rx1 (positively regulates monoatomic ion transport) PMID:15914557
- Tacr2 (tachykinin receptor 2): involved in, ISO; IEA

Further genes annotated to more specific terms (249):
Abcc8, Abl1, Actn2, Adcyap1r1, Adora1, Adrb1, Adrb2, Ager, Agtr1a, Ahcyl1, Akap5, Akap6, Akap7, Akt1, Akt2, Akt3, Alox5, Amigo1, Ank2, Ank3, Ano6, Aplnr, Aqp2, Arc, Arf1,
Arrb2, Asic2, Asph, Atp1b1, Atp1b2, Atp1b3, Atp2a1, Atp2b1, Atp2b2, Atp2c2, Atp7a, Atpsckmt, Bak1, Bax, Bdkrb1, Bmp4, Cacna1c, Cacna1d, Cacna2d1, Cacnb2, Cacnb3, Cacnb4, Cacng2, Cacng3, Cacng4,
Cacng8, Camk2a, Capn3, Cask, Casq1, Casr, Cav1, Ccl2, Ccl3, Ccl5, Ccr1, Ccr1l1, Cd19, Cd4, Cemip, Chp1, Clcn2, Cldn16, Clec4b1, Cnksr3, Cntn1, Coa8, Cracr2a, Creb3, Crh,
Crhr2, Ctss, Cx3cl1, Cxcl1, Cxcl10, Cxcl12, Cxcl9, Cxcr3, Cxcr4, Dlg1, Dnm2, Dpp6, Drd1, Dspp, Edn1, Edn3, Ednra, Ehd3, F2, F2r, F2rl3, Ffar1, Fgf12, Fgf13, Fgf14,
Fhl1, Flna, Fxyd1, Fxyd2, Fxyd3, Fxyd4, Fxyd5, Fxyd6, Fxyd7, G6pd2, G6pdx, Gcg, Gimap3, Gimap5, Gjc2, Gnas, Gpd1l, Gper1, Gpr39, Grin1, Grm6, Gsto1, Hbp1, Hcn1, Hcrt,
Heph, Homer1, Htr3a, Htr3b, Ifng, Ikbkb, Isl1, Itpr1, Jak3, Kcna1, Kcnc1, Kcnc2, Kcne1, Kcne2, Kcne3, Kcne5, Kcnh2, Kcnip2, Kcnj11, Kcnj2, Kcnk3, Kcnmb1, Kcnn2, Kcnn4, Kcnq1,
Kif5b, Lcn2, Lgals3, Lhcgr, Lilra5, Lpar3, Lrrc26, Lrrc38, Lrrc52, Lrrc55, Mchr1, Mllt6, Ms4a1, Mylk, Myo5a, Nedd4l, Nherf1, Nherf2, Nipsnap2, Nkx2-5, Nlgn3, Nos1, Nppa, Npsr1, Ntsr1,
Oga, Oprk1, Orai1, P2rx4, P2rx5, P2rx7, P2ry6, Pdgfb, Pdgfrb, Pdpk1, Pirt, Plcg1, Plcg2, Plp1, Ppp3ca, Ppp3cb, Ppp3cc, Ppp3r1, Ppp3r2, Prkg1, Prss8, Ptafr, Ptgdr2, Ptger2, Ptger4,
Rapgef3, Reln, Rgn, Rgs7, S100a1, Scn1b, Scn2b, Scn3b, Scn4b, Scn5a, Serpine1, Sgk1, Slc26a4, Slc26a6, Slc26a9, Slc6a4, Snap25, Snca, Sri, Stac, Stac2, Stac3, Stc1, Stim1, Stim2,
Stimate, Stk39, Strit1, Tcaf1, Tesc, Thy1, Trdn, Trem2, Trpa1, Trpc1, Trpc3, Trpc4, Trpc6, Trpv2, Trpv3, Tspo, Ucn, Vmp1, Wfs1, Wnk1, Wnk2, Wnk3, Wnk4, Xcl1

Identifier: GO:0043270
Synonyms: up regulation of ion transport; up-regulation of ion transport; upregulation of ion transport
Parent terms: is a regulation of monoatomic ion transport; is a positive regulation of transport
Regulates: positively regulates monoatomic ion transport
Child terms with annotated genes: positive regulation of sodium ion transport (45); positive regulation of serotonin secretion (3); positive regulation of iron ion transport (3); positive regulation of monoatomic ion transmembrane transport (184); positive regulation of potassium ion transport (42); positive regulation of calcium ion transport (119); positive regulation of monoatomic anion transport (7)
